# Hrd1p ubiquitin ligase complex

Organism: Dictyostelium discoideum
Source: Gene Ontology annotations
Aspect: cellular component
Evidence codes: IBA biological aspect of ancestor

A multiprotein complex that recognizes and ubiquitinates proteins with misfolded luminal and membrane domains during ER-associated protein degradation (ERAD). In S. cerevisiae, this complex contains the ubiquitin ligase Hrd1p. In mammals, this complex contains the ubiquitin ligase HRD1 (Synoviolin) or AMFR (gp78).

Genes annotated directly (1):
- DDB_G0281369 (hypothetical protein): part of, IBA

Identifier: GO:0000836
Parent terms: is a ER ubiquitin ligase complex
